Disease: immunodeficiency 14
Species: Mus musculus
Database: Alliance of Genome Resources disease annotations
Description: A combined T cell and B cell immunodeficiency characterized by B- and T-cell abnormalities and onset of recurrent sinopulmonary and other infections in early childhood that has material basis in heterozygous activating mutation in the PIK3CD gene on chromosome 1p36.22.
Identifier: DOID:0111936
Synonyms: activated PI3K-delta syndrome; APDS; APDS (Activated PI3K-delta Syndrome); APD Syndrome; IMD14; p110-delta-activating mutation causing senescent T cells, lymphadenopathy, and immunodeficiency
Parent terms: is a autosomal dominant disease; is a combined T cell and B cell immunodeficiency
Evidence codes: IEA electronic annotation; TAS traceable author statement

Associated genes (1):
- Pik3cd (phosphatidylinositol-4,5-bisphosphate 3-kinase catalytic subunit delta): implicated, TAS (Pik3cd<em1.1Pls>) PMID:30127432 | implicated via orthology, IEA based on PIK3CD (Hsa)
